Disease: Majeed syndrome
Species: Xenopus tropicalis
Database: Alliance of Genome Resources disease annotations
Description: An autoinflammatory disease characterized by characterized by chronic recurrent multifocal osteomyelitis (CRMO) and congenital dyserythropoietic anemia that has material basis in homozygous mutation in the LPIN2 gene on chromosome 18p11.
Identifier: DOID:0061224
Synonyms: chronic recurrent multifocal osteomyelitis 1, with congenital dyserythropoietic anemia, with or without neutrophilic dermatosis; Chronic recurrent multifocal osteomyelitis, congenital; Chronic Recurrent Multifocal Osteomyelitis, Congenital Dyserythropoietic Anemia, and Neutrophilic Dermatosis; chronic recurrent multifocal osteomyelitis-congenital dyserythropoietic anemia-neutrophilic dermatosis syndrome; Congenital dyserythropoietic anemia and chronic recurrent multifocal osteomyelitis; CRMO1
Parent terms: is a autosomal recessive disease; is a autoinflammatory disease; is a chronic recurrent multifocal osteomyelitis; is a congenital dyserythropoietic anemia
Evidence codes: IEA electronic annotation

Associated genes (1):
- lpin2 (lipin 2): implicated via orthology, IEA based on LPIN2 (Hsa)
